Organism: Homo sapiens
Source: miEAA, NPInter mature

microRNAs (16):
hsa-miR-378b, hsa-miR-15b-5p, hsa-miR-378d, hsa-miR-16-1-3p, hsa-miR-497-3p, hsa-miR-378c, hsa-miR-378f, hsa-miR-378a-5p, hsa-miR-424-5p, hsa-miR-185-3p, hsa-miR-378i, hsa-miR-378h, hsa-miR-503-3p, hsa-miR-195-3p, hsa-miR-422a, hsa-miR-378e

microRNA set: MTMR11
